Organism: Homo sapiens
Source: DSigDB
Evidence: ChEMBL activity

Targets (1):
- NR1H4 (nuclear receptor subfamily 1 group H member 4)

Compound: Ergosterol endoperoxide
